Structure: embryonic hindgut (part 2 of 3)
Species: Drosophila melanogaster
Database: Alliance of Genome Resources curated wild-type expression
Description: Posterior region of the embryonic gut, posterior to the embryonic midgut. It is divided into 3 domains: small and large intestine and rectum. Border cells separate these three regions.
Identifier: FBbt:00005630
Parent terms: is a hindgut; part of presumptive embryonic/larval digestive system
Child terms with annotated genes: proctodeum (36); embryonic small intestine (47); embryonic large intestine (170); embryonic rectum (50); embryonic precursor of adult hindgut (47)

Genes expressed here, continued:
- CHES-1-like: (embryonic stage 13, RNA in situ) PMID:14745961; (embryonic stage 13, RNA in situ); 3 more
- chk: (embryonic stage 15, RNA in situ); (embryonic stage 14, RNA in situ); 2 more
- Ciao1: (embryonic stage 13, RNA in situ); (embryonic stage 16, RNA in situ); 2 more
- cl: (embryonic stage 16, RNA in situ); (embryonic stage 15, RNA in situ); 2 more
- Clic: (embryonic stage 16, RNA in situ); (embryonic stage 15, RNA in situ); 2 more
- clu: (embryonic stage 15, RNA in situ); (embryonic stage 13, RNA in situ); 2 more
- CNT2: (embryonic stage 15, RNA in situ); (embryonic stage 13, RNA in situ); 2 more
- Cog1: (embryonic stage 16, RNA in situ); (embryonic stage 15, RNA in situ); 2 more
- Cog2: (embryonic stage 16, RNA in situ); (embryonic stage 13, RNA in situ); 2 more
- cold (coiled): (embryonic stage 15, RNA in situ); (embryonic stage 13, in situ reporter) PMID:21423573; 4 more
- Cont: (embryonic stage 16, RNA in situ); (embryonic stage 13, RNA in situ); 2 more
- Coq6 (Coenzyme Q6): (embryonic stage 16, RNA in situ); (embryonic stage 14, RNA in situ); 2 more
- Coq8: (embryonic stage 15, RNA in situ); (embryonic stage 14, RNA in situ); 2 more
- cora: (embryonic stage 16, RNA in situ); (embryonic stage 15, RNA in situ); 2 more
- Cortactin: (embryonic stage 14, RNA in situ); (embryonic stage 16, RNA in situ); 2 more
- Cox10: (embryonic stage 14, RNA in situ); (embryonic stage 13, RNA in situ); 2 more
- COX5B: (embryonic stage 16, RNA in situ); (embryonic stage 15, RNA in situ); 2 more
- cpb: (embryonic stage 16, RNA in situ); (embryonic stage 14, RNA in situ); 2 more
- Cpr: (embryonic stage 15, RNA in situ); (embryonic stage 13, RNA in situ); 2 more
- Cpr49Ae (Cuticular protein 49Ae): (embryonic stage 16, RNA in situ); (embryonic stage 15, RNA in situ); 2 more
- crb: (embryonic stage 12, immunohistochemistry) PMID:11784087; (embryonic stage 15, immunohistochemistry) PMID:11784087; 7 more
- crim: (embryonic stage 14, RNA in situ); (embryonic stage 16, RNA in situ); 2 more
- croc: (embryonic stage 14, RNA in situ); (embryonic stage 16, RNA in situ); 2 more
- crok: (embryonic stage 12, immunohistochemistry) PMID:20570942; (embryonic stage 14, RNA in situ) PMID:20570942; 10 more
- CROT: (embryonic stage 15, RNA in situ); (embryonic stage 13, RNA in situ); 2 more
- ct: (embryonic stage 14, immunohistochemistry) PMID:2016040
- CtIP (CTBP-interacting protein): (embryonic stage 13, RNA in situ); (embryonic stage 16, RNA in situ); 2 more
- Ctns: (embryonic stage 14, RNA in situ); (embryonic stage 13, RNA in situ); 2 more
- Ctps: (embryonic stage 16, RNA in situ); (embryonic stage 13, RNA in situ); 2 more
- Ctr1B: (embryonic stage 16, RNA in situ); (embryonic stage 15, RNA in situ); 2 more
- cwo: (embryonic stage 16, RNA in situ); (embryonic stage 15, RNA in situ); 2 more
- CYLD: (embryonic stage 14, immunohistochemistry) PMID:17553907
- Cyp1: (embryonic stage 13, RNA in situ); (embryonic stage 14, RNA in situ); 2 more
- Cyp18a1: (embryonic stage 13, RNA in situ); (embryonic stage 14, RNA in situ); 2 more
- Cyp305a1: (embryonic stage 16, RNA in situ); (embryonic stage 13, RNA in situ); 2 more
- Cyp49a1: (embryonic stage 10, RNA in situ) PMID:19289821; (embryonic stage 13, RNA in situ); 6 more
- Cyp4aa1: (embryonic stage 12, RNA in situ) PMID:19289821; (embryonic stage 11, RNA in situ) PMID:19289821; 2 more
- cyr: (embryonic stage 16, RNA in situ); (embryonic stage 14, RNA in situ); 2 more
- cysu: (embryonic stage 15, RNA in situ); (embryonic stage 14, RNA in situ); 2 more
- Cyt-c-p: (embryonic stage 15, RNA in situ); (embryonic stage 14, RNA in situ); 2 more
- Cyt-c1: (embryonic stage 13, RNA in situ); (embryonic stage 15, RNA in situ); 2 more
- D: (embryonic stage 14, RNA in situ); (embryonic stage 16, RNA in situ); 3 more
- D19A: (embryonic stage 15, RNA in situ); (embryonic stage 13, RNA in situ); 2 more
- dac (dachshund): (embryonic stage 14, RNA in situ); (embryonic stage 13, RNA in situ); 2 more
- dachs: (embryonic stage 16, RNA in situ); (embryonic stage 13, RNA in situ); 2 more
- Damm (Death associated molecule related to Mch2 caspase): (embryonic stage 17, RNA in situ) PMID:11337486; (embryonic stage 16, RNA in situ) PMID:11337486; 2 more
- daw: (embryonic stage 13, RNA in situ); (embryonic stage 15, RNA in situ); 2 more
- dbo (diablo): (embryonic stage 15, RNA in situ); (embryonic stage 16, RNA in situ); 2 more
- Dcp-1: (embryonic stage 15, RNA in situ); (embryonic stage 16, RNA in situ); 2 more
- Debcl: (embryonic stage 16, RNA in situ); (embryonic stage 13, RNA in situ); 2 more
- Delta: (embryonic stage 13, immunohistochemistry) PMID:23041176; (embryonic stage 14, RNA in situ); 3 more
- Dg: (embryonic stage 14, immunohistochemistry) PMID:17215867; (embryonic stage 13, immunohistochemistry) PMID:17215867; 2 more
- Dgkepsilon: (embryonic stage 15, RNA in situ) PMID:11336805
- Dip-B (Dipeptidase B): (embryonic stage 14, RNA in situ); (embryonic stage 16, RNA in situ); 2 more
- Dld: (embryonic stage 13, RNA in situ); (embryonic stage 16, RNA in situ); 2 more
- dlp: (embryonic stage 16, RNA in situ); (embryonic stage 13, RNA in situ); 3 more
- dnk: (embryonic stage 13, RNA in situ); (embryonic stage 14, RNA in situ); 2 more
- Doc1: (embryonic stage 16, RNA in situ); (embryonic stage 10, RNA in situ) PMID:22898294; 3 more
- Doc2: (embryonic stage 13, RNA in situ); (embryonic stage 16, RNA in situ); 2 more
- Doc3: (embryonic stage 16, RNA in situ); (embryonic stage 15, RNA in situ); 2 more
- Dok: (embryonic stage 12, RNA in situ) PMID:16339186; (embryonic stage 14, RNA in situ) PMID:16339186; 4 more
- dome: (embryonic stage 14, RNA in situ) PMID:11696329
- Dp: (embryonic stage 15, RNA in situ); (embryonic stage 16, RNA in situ); 2 more
- Dp1: (embryonic stage 13, RNA in situ); (embryonic stage 15, RNA in situ); 2 more
- dpa: (embryonic stage 15, RNA in situ); (embryonic stage 14, RNA in situ); 2 more
- Dph1: (embryonic stage 15, RNA in situ); (embryonic stage 14, RNA in situ); 2 more
- dpp: (embryonic stage 10, RNA in situ) PMID:22898294
- dpy: (embryonic stage 15, RNA in situ); (embryonic stage 16, RNA in situ); 2 more
- drm: (embryonic stage 16, RNA in situ); (embryonic stage 10, RNA in situ) PMID:19679121; 7 more
- dsx-c73A: (embryonic stage 16, RNA in situ); (embryonic stage 14, RNA in situ); 2 more
- Dus2 (Dihydrouridine synthase 2): (embryonic stage 14, RNA in situ); (embryonic stage 13, RNA in situ); 2 more
- dyl (dusky-like): (embryonic stage 15, RNA in situ); (embryonic stage 13, RNA in situ); 2 more
- Dyro: (embryonic stage 13, RNA in situ); (embryonic stage 14, RNA in situ); 2 more
- Dys: (embryonic stage 14, immunohistochemistry) PMID:17215867; (embryonic stage 12, immunohistochemistry) PMID:17215867; 2 more
- dysf: (embryonic stage 16, RNA in situ) PMID:11404084; (embryonic stage 17, RNA in situ) PMID:11404084; 2 more
- E(spl)m2-BFM: (embryonic stage 15, RNA in situ); (embryonic stage 16, RNA in situ); 2 more
- E(spl)m3-HLH (Enhancer of split m3, helix-loop-helix): (embryonic stage 15, RNA in situ); (embryonic stage 13, RNA in situ); 2 more
- E(spl)m7-HLH: (embryonic stage 15, RNA in situ); (embryonic stage 13, RNA in situ); 2 more
- E(spl)mbeta-HLH: (embryonic stage 16, RNA in situ); (embryonic stage 13, RNA in situ); 2 more
- E2f2: (embryonic stage 13, RNA in situ); (embryonic stage 14, RNA in situ); 2 more
- EbpIII: (embryonic stage 13, RNA in situ); (embryonic stage 14, RNA in situ); 2 more
- Echs1: (embryonic stage 13, RNA in situ); (embryonic stage 16, RNA in situ); 2 more
- ed (echinoid): (embryonic stage 14, RNA in situ); (embryonic stage 15, RNA in situ); 2 more
- edl: (embryonic stage 15, RNA in situ); (embryonic stage 16, RNA in situ); 2 more
- eEF1delta: (embryonic stage 14, RNA in situ); (embryonic stage 16, RNA in situ); 2 more
- Efhc1.2: (embryonic stage 16, RNA in situ); (embryonic stage 14, RNA in situ); 2 more
- egl: (embryonic stage 16, RNA in situ); (embryonic stage 14, RNA in situ); 2 more
- Egm: (embryonic stage 13, RNA in situ); (embryonic stage 16, RNA in situ); 2 more
- eIF2Bdelta: (embryonic stage 16, RNA in situ); (embryonic stage 14, RNA in situ); 2 more
- eIF3g1 (eukaryotic translation initiation factor 3 subunit g1): (embryonic stage 16, RNA in situ); (embryonic stage 14, RNA in situ); 2 more
- eIF3j: (embryonic stage 16, RNA in situ); (embryonic stage 15, RNA in situ); 2 more
- eIF3m: (embryonic stage 14, RNA in situ); (embryonic stage 16, RNA in situ); 2 more
- eIF4E1: (embryonic stage 14, RNA in situ); (embryonic stage 13, RNA in situ); 2 more
- elB: (embryonic stage 14, RNA in situ); (embryonic stage 15, RNA in situ); 2 more
- Elovl7 (ELOVL fatty acid elongase 7): (embryonic stage 15, RNA in situ); (embryonic stage 16, RNA in situ); 2 more
- Elp2: (embryonic stage 14, RNA in situ); (embryonic stage 13, RNA in situ); 2 more
- Elp3: (embryonic stage 14, RNA in situ); (embryonic stage 15, RNA in situ); 2 more
- emb: (embryonic stage 13, RNA in situ) PMID:10924475; (embryonic stage 14, RNA in situ) PMID:10924475; 1 more
- emei (emei): (embryonic stage 13, RNA in situ); (embryonic stage 14, RNA in situ); 2 more
- emp: (embryonic stage 15, RNA in situ); (embryonic stage 16, RNA in situ); 2 more
- en (engrailed): (embryonic stage 11, RNA in situ) PMID:22898294; (embryonic stage 12, RNA in situ) PMID:22898294; 3 more
- ena: (embryonic stage, immunohistochemistry) PMID:11756472
- eRF3: (embryonic stage 15, RNA in situ); (embryonic stage 16, RNA in situ); 2 more
- ergic53: (embryonic stage 13, RNA in situ); (embryonic stage 16, RNA in situ); 2 more
- esn: (embryonic stage 15, RNA in situ); (embryonic stage 14, RNA in situ); 2 more
- Etfb: (embryonic stage 15, RNA in situ); (embryonic stage 14, RNA in situ); 2 more
- Ets98B: (embryonic stage 15, RNA in situ); (embryonic stage 16, RNA in situ); 2 more
- exd: (embryonic stage 14, RNA in situ); (embryonic stage 13, RNA in situ); 2 more
- Fas3: (embryonic stage 15, RNA in situ); (embryonic stage 16, RNA in situ); 2 more
- Fdx2: (embryonic stage 14, RNA in situ); (embryonic stage 16, RNA in situ); 2 more
- FeCH: (embryonic stage 13, RNA in situ); (embryonic stage 15, RNA in situ); 2 more
- fj: (embryonic stage 14, RNA in situ); (embryonic stage 16, RNA in situ); 2 more
- Fkbp39: (embryonic stage 13, RNA in situ); (embryonic stage 16, RNA in situ); 2 more
- fkh: (embryonic stage 15, in situ reporter) PMID:12441298; (embryonic stage 15, in situ reporter) PMID:26053861; 25 more
- fng: (embryonic stage 15, RNA in situ); (embryonic stage 14, RNA in situ); 2 more
- for: (embryonic stage 13, RNA in situ); (embryonic stage 15, RNA in situ); 2 more
- FoxL1 (Forkhead box L1): (embryonic stage 15, RNA in situ) PMID:27618755; (embryonic stage 13, RNA in situ) PMID:27618755; 3 more
- frac: (embryonic stage 13, RNA in situ); (embryonic stage 15, RNA in situ); 2 more
- FucT6 (alpha1,6-fucosyltransferase): (embryonic stage 16, RNA in situ); (embryonic stage 15, RNA in situ); 2 more
- Fur1: (embryonic stage 14, RNA in situ); (embryonic stage 15, RNA in situ); 2 more
- Gabat (gamma-aminobutyric acid transaminase): (embryonic stage 16, RNA in situ); (embryonic stage 15, RNA in situ); 2 more
- Gagr: (embryonic stage 13, RNA in situ); (embryonic stage 15, RNA in situ); 2 more
- galectin: (embryonic stage 9, northern) PMID:11809773; (embryonic stage 15, RNA in situ); 7 more
- Galphaq: (embryonic stage 13, RNA in situ); (embryonic stage 16, RNA in situ); 2 more
- Galphas: (embryonic stage 15, RNA in situ); (embryonic stage 14, RNA in situ); 2 more
- Galt (Galactose-1-phosphate uridylyltransferase): (embryonic stage 13, RNA in situ); (embryonic stage 15, RNA in situ); 2 more
- Gart: (embryonic stage 16, RNA in situ); (embryonic stage 15, RNA in situ); 2 more
- Gbeta13F: (embryonic stage 15, RNA in situ); (embryonic stage 14, RNA in situ); 2 more
- gcl (germ cell-less): (embryonic stage 13, RNA in situ); (embryonic stage 16, RNA in situ); 2 more
- GCS2alpha: (embryonic stage 15, RNA in situ); (embryonic stage 13, RNA in situ); 2 more
- Gdh: (embryonic stage 13, RNA in situ); (embryonic stage 13, RNA in situ) PMID:10992165; 14 more
- Gdi: (embryonic stage 14, RNA in situ); (embryonic stage 16, RNA in situ); 2 more
- geminin: (embryonic stage 14, RNA in situ); (embryonic stage 16, RNA in situ); 2 more
- Gfat2: (embryonic stage 13, RNA in situ); (embryonic stage 14, RNA in situ); 2 more
- GILT1: (embryonic stage 13, RNA in situ); (embryonic stage 16, RNA in situ); 2 more
- GLaz: (embryonic stage 11, RNA in situ) PMID:10949044; (embryonic stage 12, RNA in situ) PMID:10949044; 1 more
- GlcAT-I: (embryonic stage 16, RNA in situ); (embryonic stage 14, RNA in situ); 2 more
- Gli: (embryonic stage 15, RNA in situ); (embryonic stage 13, RNA in situ); 2 more
- GlyRS: (embryonic stage 15, RNA in situ); (embryonic stage 14, RNA in situ); 2 more
- Gmap: (embryonic stage 11, RNA in situ) PMID:16904228
- Got1: (embryonic stage 16, RNA in situ); (embryonic stage 15, RNA in situ); 2 more
- grnd (grindelwald): (embryonic stage 16, RNA in situ); (embryonic stage 15, RNA in situ); 2 more
- Grp170: (embryonic stage 15, RNA in situ); (embryonic stage 14, RNA in situ); 2 more
- Gsc: (embryonic stage 15, in situ reporter) PMID:26053861; (embryonic stage 12, in situ reporter) PMID:26053861; 4 more
- GstD1: (embryonic stage 15, RNA in situ); (embryonic stage 14, RNA in situ); 4 more
- GstE6: (embryonic stage 15, RNA in situ); (embryonic stage 13, RNA in situ); 2 more
- GstS1: (embryonic stage 14, RNA in situ); (embryonic stage 15, RNA in situ); 2 more
- gukh: (embryonic stage 16, RNA in situ); (embryonic stage 14, RNA in situ); 2 more
- Hacd1: (embryonic stage 13, RNA in situ); (embryonic stage 16, RNA in situ); 2 more
- Hat1: (embryonic stage 13, RNA in situ); (embryonic stage 16, RNA in situ); 2 more
- hbn: (embryonic stage 15, RNA in situ) PMID:10940637; (embryonic stage 13, RNA in situ) PMID:10940637; 1 more
- HGTX: (embryonic stage 11, RNA in situ) PMID:12128210; (embryonic stage 12, RNA in situ) PMID:12128210; 5 more
- Hibch: (embryonic stage 15, RNA in situ); (embryonic stage 14, RNA in situ); 2 more
- hid: (embryonic stage 14, RNA in situ); (embryonic stage 13, RNA in situ); 2 more
- Hmgs: (embryonic stage 14, RNA in situ); (embryonic stage 16, RNA in situ); 2 more
- Hmu: (embryonic stage 14, RNA in situ); (embryonic stage 13, RNA in situ); 2 more
- Hnf4: (embryonic stage 13, RNA in situ); (embryonic stage 16, RNA in situ); 2 more
- Hr3: (embryonic stage 13, RNA in situ); (embryonic stage 14, RNA in situ); 2 more
- Hr39: (embryonic stage 16, RNA in situ); (embryonic stage 13, RNA in situ); 2 more
- hry: (embryonic stage 12, in situ reporter) PMID:28305477; (embryonic stage 15, RNA in situ); 13 more
- Hsc70-5: (embryonic stage 16, RNA in situ); (embryonic stage 15, RNA in situ); 2 more
- Hsdl2: (embryonic stage 13, RNA in situ); (embryonic stage 15, RNA in situ); 2 more
- Hsp60A (Heat shock protein 60A): (embryonic stage 14, RNA in situ); (embryonic stage 15, RNA in situ); 2 more
- Ibf2 (Insulator binding factor 2): (embryonic stage 14, RNA in situ); (embryonic stage 13, RNA in situ); 2 more
- Idh: (embryonic stage 13, RNA in situ); (embryonic stage 15, RNA in situ); 2 more
- Idh3a: (embryonic stage 16, RNA in situ); (embryonic stage 15, RNA in situ); 2 more
- Idh3b: (embryonic stage 13, RNA in situ); (embryonic stage 15, RNA in situ); 2 more
- ifc: (embryonic stage 13, RNA in situ); (embryonic stage 16, RNA in situ); 2 more
- IleRS (Isoleucyl-tRNA synthetase): (embryonic stage 15, RNA in situ); (embryonic stage 16, RNA in situ); 2 more
- IM33: (embryonic stage 16, RNA in situ); (embryonic stage 15, RNA in situ); 2 more
- ImpE1 (Ecdysone-inducible gene E1): (embryonic stage 14, RNA in situ); (embryonic stage 13, RNA in situ); 2 more
- ImpL1: (embryonic stage 14, RNA in situ); (embryonic stage 13, RNA in situ); 2 more
- in: (embryonic stage 14, RNA in situ); (embryonic stage 13, RNA in situ); 2 more
- ine: (embryonic stage 14, RNA in situ); (embryonic stage 13, RNA in situ); 2 more
- inv (invected): (embryonic stage 14, RNA in situ); (embryonic stage 13, RNA in situ); 2 more
- Inx2: (embryonic stage 16, RNA in situ); (embryonic stage 15, RNA in situ); 2 more
- Inx3: (embryonic stage 15, RNA in situ); (embryonic stage 16, RNA in situ); 2 more
- Ip259: (embryonic stage 16, RNA in situ); (embryonic stage 15, RNA in situ); 2 more
- IP3K2: (embryonic stage 16, RNA in situ); (embryonic stage 15, RNA in situ); 2 more
- Ip6k: (embryonic stage 13, RNA in situ); (embryonic stage 15, RNA in situ); 2 more
- janA: (embryonic stage 13, RNA in situ); (embryonic stage 15, RNA in situ); 2 more
- jbug: (embryonic stage 13, RNA in situ); (embryonic stage 14, RNA in situ); 2 more
- Jhbp2: (embryonic stage 13, RNA in situ); (embryonic stage 16, RNA in situ); 2 more
- jim: (embryonic stage 14, RNA in situ); (embryonic stage 16, RNA in situ); 2 more
- Kal1: (embryonic stage 14, RNA in situ) PMID:15533820; (embryonic stage 13, RNA in situ) PMID:15533820
- kay: (embryonic stage 14, RNA in situ); (embryonic stage 13, RNA in situ); 2 more
- KdelR: (embryonic stage 15, RNA in situ); (embryonic stage 16, RNA in situ); 2 more
- kek5: (embryonic stage 16, RNA in situ); (embryonic stage 14, RNA in situ); 2 more
- ken: (embryonic stage 9, northern) PMID:14518006; (embryonic stage 8, northern) PMID:14518006; 11 more
- Klc: (embryonic stage 15, RNA in situ); (embryonic stage 14, RNA in situ); 2 more
- kmr: (embryonic stage 14, RNA in situ); (embryonic stage 16, RNA in situ); 2 more
- kni: (embryonic stage 11, RNA in situ) PMID:11696329; (embryonic stage 15, RNA in situ); 3 more
- knk: (embryonic stage 15, RNA in situ) PMID:16339194; (embryonic stage 15, RNA in situ); 5 more
- knrl: (embryonic stage 16, RNA in situ); (embryonic stage 14, RNA in situ); 2 more
- koi: (embryonic stage 13, RNA in situ); (embryonic stage 14, RNA in situ); 2 more
- kune: (embryonic stage 15, RNA in situ); (embryonic stage 14, RNA in situ); 2 more
- Kyat: (embryonic stage 16, RNA in situ); (embryonic stage 14, RNA in situ); 2 more
- l(1)G0004: (embryonic stage 14, RNA in situ); (embryonic stage 13, RNA in situ); 2 more
- l(1)G0289: (embryonic stage 13, RNA in situ); (embryonic stage 14, RNA in situ); 2 more
- l(1)G0320 (lethal (1) G0320): (embryonic stage 13, RNA in situ); (embryonic stage 15, RNA in situ); 2 more
- l(2)09851: (embryonic stage 16, RNA in situ); (embryonic stage 15, RNA in situ); 2 more
- l(2)k01209: (embryonic stage 16, RNA in situ); (embryonic stage 14, RNA in situ); 2 more
- l(3)07882 (lethal (3) 07882): (embryonic stage 15, RNA in situ); (embryonic stage 14, RNA in situ); 2 more
- La: (embryonic stage 16, RNA in situ); (embryonic stage 15, RNA in situ); 2 more
- Lac: (embryonic stage 14, RNA in situ); (embryonic stage 13, RNA in situ); 2 more
- LamC: (embryonic stage 16, RNA in situ); (embryonic stage 13, RNA in situ); 2 more
- LanA: (embryonic stage 15, RNA in situ); (embryonic stage 16, RNA in situ); 2 more
- laza: (embryonic stage 16, RNA in situ); (embryonic stage 14, RNA in situ); 2 more
- LeuRS-m: (embryonic stage 13, RNA in situ); (embryonic stage 14, RNA in situ); 2 more
- lin: (embryonic stage 10, immunohistochemistry) PMID:11784087
- Lipt1: (embryonic stage 14, RNA in situ); (embryonic stage 13, RNA in situ); 2 more
- Lkr: (embryonic stage 13, RNA in situ); (embryonic stage 15, RNA in situ); 2 more
- LManV: (embryonic stage 13, RNA in situ); (embryonic stage 15, RNA in situ); 2 more
- lncRNA:CR33987: (embryonic stage 13, RNA in situ); (embryonic stage 14, RNA in situ); 2 more
- lncRNA:CR43836: (embryonic stage 15, RNA in situ); (embryonic stage 13, RNA in situ); 2 more
- lok: (embryonic stage 14, RNA in situ); (embryonic stage 15, RNA in situ); 2 more
- lolal: (embryonic stage 13, RNA in situ); (embryonic stage 14, RNA in situ); 2 more
- Lon: (embryonic stage 13, RNA in situ); (embryonic stage 16, RNA in situ); 2 more
- lqfR: (embryonic stage 13, RNA in situ); (embryonic stage 16, RNA in situ); 2 more
- Lrpprc2: (embryonic stage 15, RNA in situ); (embryonic stage 14, RNA in situ); 2 more
- LysRS: (embryonic stage 16, RNA in situ); (embryonic stage 14, RNA in situ); 2 more
- mars (mars): (embryonic stage 8, RNA in situ) PMID:15261830; (embryonic stage 11, RNA in situ) PMID:15261830; 5 more
- mas: (embryonic stage 15, RNA in situ); (embryonic stage 16, RNA in situ); 2 more
- Mat89Ba: (embryonic stage 16, RNA in situ); (embryonic stage 15, RNA in situ); 2 more
- mav: (dorsal closure stage, RNA in situ) PMID:10906462; (embryonic stage 12, RNA in situ) PMID:10906462; 5 more
- Mccc2: (embryonic stage 16, RNA in situ); (embryonic stage 14, RNA in situ); 2 more
- Mcr: (embryonic stage 16, immunohistochemistry) PMID:24496626; (embryonic stage 12, RNA in situ) PMID:24496626; 9 more
- Med: (embryonic stage 14, RNA in situ); (embryonic stage 13, RNA in situ); 2 more
- mEFG1: (embryonic stage 14, RNA in situ); (embryonic stage 15, RNA in situ); 2 more
- mEFTs: (embryonic stage 16, RNA in situ); (embryonic stage 15, RNA in situ); 2 more
- mesh (mesh): (embryonic stage 15, RNA in situ); (embryonic stage 14, RNA in situ); 2 more
- Mettl5: (embryonic stage 15, RNA in situ); (embryonic stage 13, RNA in situ); 2 more
- mew: (embryonic stage 14, RNA in situ); (embryonic stage 16, RNA in situ); 2 more
- mfas: (embryonic stage 14, RNA in situ); (embryonic stage 16, RNA in situ); 2 more
- MFS3: (embryonic stage 15, RNA in situ); (embryonic stage 16, RNA in situ); 2 more
- mgl: (embryonic stage 13, RNA in situ); (embryonic stage 15, RNA in situ); 2 more
- Mhcl: (embryonic stage 16, RNA in situ); (embryonic stage 15, RNA in situ); 2 more
- Mic26-27: (embryonic stage 16, RNA in situ); (embryonic stage 14, RNA in situ); 2 more
- MICAL-like: (embryonic stage 15, RNA in situ); (embryonic stage 14, RNA in situ); 2 more
- miple2: (embryonic stage 14, RNA in situ); (embryonic stage 16, RNA in situ); 2 more
- Mipp1: (embryonic stage 13, RNA in situ); (embryonic stage 14, RNA in situ); 2 more
- mir-10: (embryonic stage 11, RNA in situ) PMID:16330759; (embryonic stage 14, RNA in situ) PMID:16330759; 2 more
- mir-12: (embryonic stage 9, RNA in situ) PMID:16330759; (embryonic stage 8, RNA in situ) PMID:16330759; 3 more
- mir-283: (embryonic stage 9, RNA in situ) PMID:16330759; (embryonic stage 11, RNA in situ) PMID:16330759; 3 more
- mir-2a-1 (mir-2a-1 stem loop): (embryonic stage 9, RNA in situ) PMID:16330759; (embryonic stage 8, RNA in situ) PMID:16330759; 3 more
- mir-2a-2: (embryonic stage 8, RNA in situ) PMID:16330759; (early extended germ band stage, RNA in situ) PMID:16330759; 3 more
- mir-2b-2: (embryonic stage 8, RNA in situ) PMID:16330759; (early extended germ band stage, RNA in situ) PMID:16330759; 3 more
- mir-304: (embryonic stage 8, RNA in situ) PMID:16330759; (embryonic stage 10, RNA in situ) PMID:16330759; 3 more
- mir-31a: (embryonic stage 11, RNA in situ) PMID:16330759; (embryonic stage 10, RNA in situ) PMID:16330759; 3 more
- Mitofilin: (embryonic stage 16, RNA in situ); (embryonic stage 13, RNA in situ); 2 more
- Mkp3: (embryonic stage 13, RNA in situ); (embryonic stage 16, RNA in situ); 2 more
- Moe: (embryonic stage 14, RNA in situ); (embryonic stage 13, RNA in situ); 2 more
- Mpcp2: (embryonic stage 15, RNA in situ); (embryonic stage 14, RNA in situ); 2 more
- mRpL1: (embryonic stage 14, RNA in situ); (embryonic stage 16, RNA in situ); 2 more
- mRpL12: (embryonic stage 16, RNA in situ); (embryonic stage 15, RNA in situ); 2 more
- mRpL14: (embryonic stage 16, RNA in situ); (embryonic stage 14, RNA in situ); 2 more
- mRpL19: (embryonic stage 15, RNA in situ); (embryonic stage 14, RNA in situ); 2 more
- mRpL2: (embryonic stage 16, RNA in situ); (embryonic stage 13, RNA in situ); 2 more
- mRpL23: (embryonic stage 13, RNA in situ); (embryonic stage 15, RNA in situ); 2 more
- mRpL24 (mitochondrial ribosomal protein L24): (embryonic stage 16, RNA in situ); (embryonic stage 15, RNA in situ); 2 more
- mRpL37 (mitochondrial ribosomal protein L37): (embryonic stage 13, RNA in situ); (embryonic stage 14, RNA in situ); 2 more
- mRpL39: (embryonic stage 15, RNA in situ); (embryonic stage 13, RNA in situ); 2 more
- mRpL43: (embryonic stage 14, RNA in situ); (embryonic stage 15, RNA in situ); 2 more
- mRpL45: (embryonic stage 16, RNA in situ); (embryonic stage 13, RNA in situ); 2 more
- mRpL46 (mitochondrial ribosomal protein L46): (embryonic stage 15, RNA in situ); (embryonic stage 13, RNA in situ); 2 more
- mRpL52: (embryonic stage 13, RNA in situ); (embryonic stage 14, RNA in situ); 2 more
- mRpL9: (embryonic stage 16, RNA in situ); (embryonic stage 15, RNA in situ); 2 more
- mRpS10: (embryonic stage 14, RNA in situ); (embryonic stage 13, RNA in situ); 2 more
- mRpS26: (embryonic stage 13, RNA in situ); (embryonic stage 14, RNA in situ); 2 more
- mRpS29: (embryonic stage 16, RNA in situ); (embryonic stage 13, RNA in situ); 2 more
- mRpS30 (mitochondrial ribosomal protein S30): (embryonic stage 14, RNA in situ); (embryonic stage 16, RNA in situ); 2 more
- mRpS31: (embryonic stage 16, RNA in situ); (embryonic stage 15, RNA in situ); 2 more
- mRpS5: (embryonic stage 13, RNA in situ); (embryonic stage 15, RNA in situ); 2 more
- msk: (embryonic stage 13, RNA in situ); (embryonic stage 16, RNA in situ); 2 more
- Msr-110: (embryonic stage 16, RNA in situ); (embryonic stage 15, RNA in situ); 2 more
- Mtch: (embryonic stage 15, RNA in situ); (embryonic stage 16, RNA in situ); 2 more
- MTF-1: (embryonic stage 13, RNA in situ); (embryonic stage 16, RNA in situ); 2 more
- mtg: (embryonic stage 13, RNA in situ); (embryonic stage 15, RNA in situ); 2 more
- mthl9: (embryonic stage 9, RNA in situ) PMID:22711569; (embryonic stage 16, RNA in situ); 6 more
- mtm: (embryonic stage 13, RNA in situ); (embryonic stage 16, RNA in situ); 2 more
- Mtpbeta: (embryonic stage 16, RNA in situ); (embryonic stage 13, RNA in situ); 2 more
- Mulk: (embryonic stage 16, RNA in situ); (embryonic stage 14, RNA in situ); 2 more
- Mvd: (embryonic stage 14, RNA in situ); (embryonic stage 15, RNA in situ); 2 more
- Mvk: (embryonic stage 13, RNA in situ); (embryonic stage 16, RNA in situ); 2 more
- Myc: (embryonic stage 15, RNA in situ); (embryonic stage 16, RNA in situ); 2 more
- Myo31DF: (embryonic stage 15, RNA in situ); (embryonic stage 16, RNA in situ); 2 more
- mys: (embryonic stage 15, RNA in situ); (embryonic stage 13, RNA in situ); 2 more
- Naa20A (N(alpha)-acetyltransferase 20 A): (embryonic stage 15, RNA in situ); (embryonic stage 16, RNA in situ); 2 more
- Nacalpha: (embryonic stage 16, RNA in situ); (embryonic stage 14, RNA in situ); 2 more
- Nap1: (embryonic stage 13, RNA in situ); (embryonic stage 14, RNA in situ); 2 more
- ND-13B: (embryonic stage 16, RNA in situ); (embryonic stage 13, RNA in situ); 2 more
- ND-15: (embryonic stage 13, RNA in situ); (embryonic stage 14, RNA in situ); 2 more
- ND-18: (embryonic stage 15, RNA in situ); (embryonic stage 14, RNA in situ); 2 more
